Adenoma, Monomorphic
Homo sapiens, DisGeNET, curated associations

UMLS: C0205649
Class: Neoplastic Process

Associated genes (36):
- ALOX5 (arachidonate 5-lipoxygenase): score 0.30; CTD; 1 papers
- APC (APC regulator of Wnt signaling pathway): score 0.30; CTD; 5 papers
- ATP1A1 (ATPase Na+/K+ transporting subunit alpha 1): score 0.30; CTD; 2 papers
- ATP2A3 (ATPase sarcoplasmic/endoplasmic reticulum Ca2+ transporting 3): score 0.30; CTD; 1 papers
- ATP2B3 (ATPase plasma membrane Ca2+ transporting 3): score 0.30; CTD; 1 papers
- BCL2 (BCL2 apoptosis regulator): score 0.30; CTD; 2 papers
- BCL2L1 (BCL2 like 1): score 0.30; CTD; 1 papers
- CACNA1D (calcium voltage-gated channel subunit alpha1 D): score 0.30; CTD; 2 papers
- CTNNB1 (catenin beta 1): score 0.30; CTD; 2 papers
- CYP1B1 (cytochrome P450 family 1 subfamily B member 1): score 0.30; CTD; 1 papers
- GJA1 (gap junction protein alpha 1): score 0.30; CTD; 1 papers
- GJB1 (gap junction protein beta 1): score 0.30; CTD; 1 papers
- IGF1 (insulin like growth factor 1): score 0.30; CTD; 1 papers
- KCNJ5 (potassium inwardly rectifying channel subfamily J member 5): score 0.30; CTD; 2 papers
- KRAS (KRas proto-oncogene, GTPase): score 0.30; CTD; 4 papers
- MTRR (5-methyltetrahydrofolate-homocysteine methyltransferase reductase): score 0.30; CTD; 1 papers
- MUC2 (mucin 2, oligomeric mucus/gel-forming): score 0.30; CTD; 1 papers
- NF1 (neurofibromin 1): score 0.30; CTD; 1 papers
- PRL (prolactin): score 0.30; CTD; 2 papers
- PTMA (prothymosin alpha): score 0.30; CTD; 1 papers
- SELENOP (selenoprotein P): score 0.30; CTD; 1 papers
- SLC19A1 (solute carrier family 19 member 1): score 0.30; CTD; 1 papers
- TCN2 (transcobalamin 2): score 0.30; CTD; 1 papers
- TP53 (tumor protein p53): score 0.30; CTD; 1 papers
- TSHR (thyroid stimulating hormone receptor): score 0.30; CTD; 1 papers
- TXNRD1 (thioredoxin reductase 1): score 0.30; CTD; 1 papers
- VHL (von Hippel-Lindau tumor suppressor): score 0.30; CTD; 1 papers
- AIP (AHR interacting HSP90 co-chaperone): score 0.30; CTD; 1 papers
- ABCG2 (ATP binding cassette subfamily G member 2 (JR blood group)): score 0.30; CTD; 1 papers
- SUZ12 (SUZ12 polycomb repressive complex 2 subunit): score 0.30; CTD; 1 papers
- AMACR (alpha-methylacyl-CoA racemase): score 0.30; CTD; 1 papers
- TRPM7 (transient receptor potential cation channel subfamily M member 7): score 0.30; CTD; 1 papers
- MIR144 (microRNA 144): score 0.30; CTD; 1 papers
- MIR345 (microRNA 345): score 0.30; CTD; 1 papers
- MIR425 (microRNA 425): score 0.30; CTD; 1 papers
- MIR497 (microRNA 497): score 0.30; CTD; 1 papers
